microRNA set: phagocytic vesicle membrane
Species: Homo sapiens
Database: miEAA, miRPathDB GO Cellular component mature

microRNAs (6):
- hsa-miR-124-3p
- hsa-miR-139-3p
- hsa-miR-148a-3p
- hsa-miR-152-3p
- hsa-miR-597-3p
- hsa-miR-875-3p
